isolated sulfite oxidase deficiency
Homo sapiens, Rat Genome Database disease ontology annotations

An inherited metabolic disorder characterized by increased sulfite in the urine with markedly decreased inorganic sulfate excretion and resulting in variable phenotypes ranging from severe early onset disease to late-onset, milder disease that has material basis in homozygous or compound heterozygous mutation in SUOX on 12q13.2.

Identifier: DOID:0111270
Synonyms: sulfite oxidase deficiency; sulfocysteinuria; SUOX-RELATED DISORDER
Parent terms: is a autosomal recessive disease; is a amino acid metabolic disorder
Evidence codes: EXP inferred from experiment; IAGP association of genotype and phenotype

Genes annotated directly (2):
- MOCS2 (molybdenum cofactor synthesis 2): IAGP from ClinVar PMID:10053004
- SUOX (sulfite oxidase): EXP from CTD; IAGP from ClinVar; IAGP from OMIM; 15 more
